Organism: Homo sapiens
Source: DoRothEA, low-confidence levels D and E
Confidence scale: A (highest, curated) to E (lowest, predicted from motifs or co-expression)

Confidence E, negative mode of regulation (1):
- TP63 (tumor protein p63)

Confidence E, positive mode of regulation (163):
ABCC2, ABCC3, ABHD3, ACSL5, ADAMTS10, AIDA, AK1, ALDH18A1, ANKS6, AP3S1, BPNT1, BRI3BP, BRME1, C1orf216, C9orf40, CARD8, CASK, CASP6, CASP7, CCL28, CCT6B, CD164, CDC42SE2, CDK13, CEP19,
CHRD, CHST13, CLDN15, CLIC5, CNNM2, CYBRD1, DDR2, DHRS11, DMXL2, DNA2, DNAAF11, DNAJC9, DOC2A, DOK4, DPYSL2, EPCAM, ERBB2, ERLIN1, FAM234B, FAR2, FASTKD1, FHDC1, FOXD2, FRYL, FZD8,
GALNS, GBGT1, GIPC2, GPBP1L1, GPX8, GRTP1, GSDMB, HACD2, HNRNPM, HOXA3, HP1BP3, HTATIP2, INTS8, ITSN1, JRKL, KIF3B, LASP1, LHX6, LPIN3, LRP11, LRRC75A, MACIR, MAST3, MCU, MCUB,
MECOM, MEN1, MEX3A, MSH4, MTMR11, NECTIN3, NMNAT1, NOVA2, NPL, NTAN1, NUDT9, OLFML2B, ONECUT2, P3H4, P4HA2, PACC1, PADI2, PANK1, PAPOLG, PAPSS2, PEAK1, PEX26, PLCB3, PLCH1, PLEKHH1,
PLIN1, PLOD3, POFUT4, POGLUT2, POLE4, POPDC1, PRKCD, PRRX1, QTMAN, RAB3IP, RAD52, RBM3, RCN3, RFTN1, RFTN2, RMND5A, SCTR, SEMA4F, SHOX2, SHROOM1, SIPA1L3, SIRPA, SKAP2, SLC22A23, SLC23A3,
SLC25A24, SLC26A6, SLC35D1, SLC44A1, SLC46A1, SLC51B, SLC67A2, SLCO3A1, SLFN11, SNPH, STAM2, STAT6, STEAP1, SYNGAP1, TASOR, TBC1D8B, TBCK, TBX18, THADA, TIMELESS, TMEM139, TMEM140, TMEM54, TMT1B, TPBG,
TRAM2, TRIM36, TSGA10, UBQLN4, UGT8, UPF3B, WASF1, WIPF2, WSCD1, XPO1, XYLB, ZDHHC23, ZDHHC7

Transcription factor: SATB2 (SATB homeobox 2)
